Salmonella enterica subsp. enterica serovar Paratyphi C str. RKS4594: curated Gene Ontology annotations
Source: UniProt-GOA
Evidence codes: ISS sequence or structural similarity

glycerol kinase activity (molecular function, GO:0004370)
- glpK (Glycerol kinase): enables, ISS

protein homodimerization activity (molecular function, GO:0042803)
- hemF (Oxygen-dependent coproporphyrinogen-III oxidase): enables, ISS

ribonucleoside triphosphate phosphatase activity (molecular function, GO:0017111)
- yjjX (Inosine/xanthosine triphosphatase): enables, ISS

glycerol metabolic process (biological process, GO:0006071)
- glpK: involved in, ISS
